Organism: Sus scrofa
Source: miEAA, miRBase Seed family mature

microRNAs (1):
ssc-miR-151-3p

microRNA set: UAGACUG
